# extracellular matrix assembly

Organism: Danio rerio
Source: FishEnrichr library Phenotype GeneRIF
Set type: genes linked to the term through PubMed papers that mention both

Genes (11):
stat3, otol1a, gpc4, rap1b, efemp2a, thbs4b, prickle1a, cdh5, lama1, cdh2, amotl2a
